# positive regulation of heme biosynthetic process (GO:0070455)

Organism: Homo sapiens
Source: miEAA, GO Annotations indirect mature

microRNAs (88):
hsa-let-7b-5p, hsa-miR-1-3p, hsa-miR-103a-3p, hsa-miR-10a-5p, hsa-miR-1292-3p, hsa-miR-148b-3p, hsa-miR-150-5p, hsa-miR-16-5p, hsa-miR-17-3p, hsa-miR-1827, hsa-miR-192-5p, hsa-miR-195-5p, hsa-miR-215-5p, hsa-miR-221-3p, hsa-miR-24-3p, hsa-miR-25-5p, hsa-miR-26a-5p, hsa-miR-26b-5p, hsa-miR-30a-5p, hsa-miR-30c-1-3p, hsa-miR-30c-2-3p, hsa-miR-3122, hsa-miR-3127-3p, hsa-miR-3192-5p, hsa-miR-335-5p,
hsa-miR-3616-3p, hsa-miR-3913-5p, hsa-miR-3929, hsa-miR-4252, hsa-miR-4327, hsa-miR-4436b-3p, hsa-miR-4463, hsa-miR-4478, hsa-miR-4495, hsa-miR-450a-1-3p, hsa-miR-4537, hsa-miR-4632-5p, hsa-miR-4649-3p, hsa-miR-4695-5p, hsa-miR-4722-5p, hsa-miR-4747-5p, hsa-miR-4762-5p, hsa-miR-4768-3p, hsa-miR-4793-3p, hsa-miR-485-5p, hsa-miR-508-5p, hsa-miR-5196-5p, hsa-miR-548a-3p, hsa-miR-548ag, hsa-miR-548ai,
hsa-miR-548ar-3p, hsa-miR-548az-3p, hsa-miR-548ba, hsa-miR-548e-3p, hsa-miR-548f-3p, hsa-miR-5582-3p, hsa-miR-5692a, hsa-miR-570-5p, hsa-miR-605-5p, hsa-miR-6512-3p, hsa-miR-6513-5p, hsa-miR-661, hsa-miR-665, hsa-miR-6720-5p, hsa-miR-6731-5p, hsa-miR-6735-5p, hsa-miR-6749-3p, hsa-miR-6756-3p, hsa-miR-6788-5p, hsa-miR-6808-5p, hsa-miR-6814-5p, hsa-miR-6832-3p, hsa-miR-6840-3p, hsa-miR-6849-3p, hsa-miR-6878-5p,
hsa-miR-6879-5p, hsa-miR-6884-5p, hsa-miR-6893-5p, hsa-miR-7-5p, hsa-miR-7160-5p, hsa-miR-766-3p, hsa-miR-7703, hsa-miR-7843-5p, hsa-miR-8085, hsa-miR-887-5p, hsa-miR-888-5p, hsa-miR-935, hsa-miR-940
